metanephric distal convoluted tubule development
Homo sapiens, Harmonizome dataset GO Biological Process Annotations 2023

The process whose specific outcome is the progression of the metanephric distal convoluted tubule over time, from its formation to the mature structure. The metanephric distal convoluted tubule is the first segment of the metanephric nephron lying just downstream from the loop of Henle, immediately after the macula densa. Among other functions, in humans it is responsible for the reabsorption of about 5% of filtered sodium via the thiazide-sensitive Na-Cl symporter. (Gene Ontology, GO_0072221)

Link: http://amigo.geneontology.org/amigo/term/GO_0072221
Set type: biological process
Association: gene-biological process associations from curated gene annotations
Measurement: association by literature curation

Genes (3):
PAX2 PAX8 POU3F3
